# maturity-onset diabetes of the young type 8

Organism: Mus musculus
Source: Alliance of Genome Resources disease annotations
Evidence codes: IEA electronic annotation

A maturity-onset diabetes of the young that has material basis in frameshift deletions in the variable number of tandem repeats of the CEL gene om chromosome 9q34.13.

Associated genes (1):
- Cel (carboxyl ester lipase): implicated via orthology, IEA based on CEL (Hsa)

Identifier: DOID:0111105
Synonyms: CEL-RELATED DISORDER; diabetes and pancreatic exocrine; diabetes and pancreatic exocrine dysfunction; Diabetes-Pancreatic Exocrine Dysfunction Syndrome; DPED; maturity-onset diabetes of the young type 8 with exocrine dysfunction
Parent terms: is a maturity-onset diabetes of the young
